Disease: spermatogenic failure 27
Species: Homo sapiens
Database: Alliance of Genome Resources disease annotations
Description: A spermatogenic failure characterized by multiple morphologic abnormalities of the sperm flagella, loss of the central pair of microtubules, loss of the inner dynein arms, and peripheral doublet disorganization of the flagella that has material basis in homozygous or compound heterozygous mutation in AK7 on chromosome 14q32.2.
Identifier: DOID:0111928
Synonyms: AK7-RELATED CONDITION; SPGF27
Parent terms: is a autosomal recessive disease; is a spermatogenic failure
Evidence codes: IAGP association of genotype and phenotype

Associated genes (1):
- AK7 (adenylate kinase 7): implicated, IAGP
